Organism: Homo sapiens
Source: Harmonizome dataset COMPARTMENTS Text-mining Protein Localization Evidence Scores
Set type: cellular component
Association: protein-cellular component associations from automated text-mining of biomedical literature
Measurement: association by text-mining

Genes (92):
- SEPTIN5 (septin 5)
- SEPTIN7 (septin 7)
- SEPTIN9 (septin 9)
- SEPTIN6 (septin 6)
- SEPTIN11 (septin 11)
- SEPTIN8 (septin 8)
- SEPTIN4 (septin 4)
- SEPTIN3 (septin 3)
- SEPTIN1 (septin 1)
- SEPTIN2 (septin 2)
- ANLN (anillin, actin binding protein)
- SEPTIN12 (septin 12)
- SEPTIN14 (septin 14)
- SEPTIN10 (septin 10)
- NIM1K (NIM1 serine/threonine protein kinase)
- SEPTIN7P2 (septin 7 pseudogene 2)
- CDC42EP5 (CDC42 effector protein 5)
- CDC42 (cell division cycle 42)
- SPNS1 (SPNS lysolipid transporter 1, lysophospholipid)
- SUMO1 (small ubiquitin like modifier 1)
- CDC14A (cell division cycle 14A)
- CDC42EP2 (CDC42 effector protein 2)
- TRIM9 (tripartite motif containing 9)
- GIMAP2 (GTPase, IMAP family member 2)
- CDC42EP3 (CDC42 effector protein 3)
- SOCS4 (suppressor of cytokine signaling 4)
- ASPA (aspartoacylase)
- NSMCE2 (NSE2 SUMO ligase component of SMC5/6 complex)
- SH3GL1 (SH3 domain containing GRB2 like 1, endophilin A2)
- CDC42EP4 (CDC42 effector protein 4)
- TEX14 (testis expressed 14, intercellular bridge forming factor)
- ACKR5 (atypical chemokine receptor 5)
- DNAJB13 (DnaJ heat shock protein family (Hsp40) member B13)
- SOCS7 (suppressor of cytokine signaling 7)
- MLLT6 (MLLT6, PHD finger containing)
- SSPN (sarcospan)
- SLC26A8 (solute carrier family 26 member 8)
- DKK2 (dickkopf Wnt signaling pathway inhibitor 2)
- HPCAL1 (hippocalcin like 1)
- CHFR (checkpoint with forkhead and ring finger domains)
- MLLT3 (MLLT3 super elongation complex subunit)
- ARHGEF18 (Rho/Rac guanine nucleotide exchange factor 18)
- RAB40AL (RAB40A like)
- STK38 (serine/threonine kinase 38)
- CAPZB (capping actin protein of muscle Z-line subunit beta)
- EXOC2 (exocyst complex component 2)
- KIF14 (kinesin family member 14)
- MARK1 (microtubule affinity regulating kinase 1)
- STX1A (syntaxin 1A)
- LRSAM1 (leucine rich repeat and sterile alpha motif containing 1)
- KIDINS220 (kinase D interacting substrate 220)
- AMPH (amphiphysin)
- OSBP (oxysterol binding protein)
- AFF1 (ALF transcription elongation factor 1)
- RASGRF1 (Ras protein specific guanine nucleotide releasing factor 1)
- UBA2 (ubiquitin like modifier activating enzyme 2)
- RAB21 (RAB21, member RAS oncogene family)
- ACIN1 (apoptotic chromatin condensation inducer 1)
- SNW1 (SNW domain containing 1)
- PSTPIP1 (proline-serine-threonine phosphatase interacting protein 1)
- RAB35 (RAB35, member RAS oncogene family)
- GRIK4 (glutamate ionotropic receptor kainate type subunit 4)
- RTKN (rhotekin)
- RACK1 (receptor for activated C kinase 1)
- CDK5R1 (cyclin dependent kinase 5 regulatory subunit 1)
- VPS29 (VPS29 retromer complex component)
- ORAI1 (ORAI calcium release-activated calcium modulator 1)
- SLC1A3 (solute carrier family 1 member 3)
- CDK4 (cyclin dependent kinase 4)
- GNA15 (G protein subunit alpha 15)
- GNA11 (G protein subunit alpha 11)
- NTRK1 (neurotrophic receptor tyrosine kinase 1)
- SNCAIP (synuclein alpha interacting protein)
- SFTPA1 (surfactant protein A1)
- FBXW7 (F-box and WD repeat domain containing 7)
- GLE1 (GLE1 RNA export mediator)
- CHMP4B (charged multivesicular body protein 4B)
- CHMP4A (charged multivesicular body protein 4A)
- WEE1 (WEE1 G2 checkpoint kinase)
- CNOT2 (CCR4-NOT transcription complex subunit 2)
- PLK1 (polo like kinase 1)
- PTPA (protein phosphatase 2 phosphatase activator)
- SUMO3 (small ubiquitin like modifier 3)
- SUMO2 (small ubiquitin like modifier 2)
- BIRC5 (baculoviral IAP repeat containing 5)
- RAN (RAN, member RAS oncogene family)
- MCF2 (MCF.2 cell line derived transforming sequence)
- NOX1 (NADPH oxidase 1)
- WAS (WASP actin nucleation promoting factor)
- GOLPH3 (golgi phosphoprotein 3)
- SKP1 (S-phase kinase associated protein 1)
- ATR (ATR checkpoint kinase)

Gene set: septin cytoskeleton
The part of the cytoskeleton (the internal framework of a cell) composed of septins and associated proteins. Includes septin cytoskeleton-associated complexes. (Gene Ontology, GO_0032156)
